# proctodeum

Organism: Caenorhabditis elegans
Source: WormBase anatomy annotations

junction between the alimentary and genital tracts in the male.

Genes expressed here (4):
- lin-3 (EGF-like domain-containing protein;Protein lin-3): partial, WBPaper00006370
- evl-20 (ADP-ribosylation factor-like protein 2): WBPaper00005256
- mab-9 (T-box protein 12): partial, WBPaper00003958
- pes-8 (Patterned Expression Site): WBPaper00001752

Further genes annotated to more specific terms (6):
- ced-3 (Cell death protein 3 subunit p17)
- cog-1 (Homeobox domain-containing protein)
- egl-1 (Programmed cell death activator egl-1)
- egl-17 (uncharacterized protein)
- lin-11 (Protein lin-11)
- lin-29 (C2H2-type domain-containing protein;Zinc finger transcription factor lin-29)

Identifier: WBbt:0006795
Parent terms: is a male-specific; part of alimentary system
Child terms with annotated genes: proctodeal cell (7)
